Organism: Homo sapiens
Source: miEAA, NPInter mature

microRNAs (3):
- hsa-miR-302b-3p
- hsa-miR-374a-3p
- hsa-miR-374b-3p

microRNA set: NONHSAG030017
